Organism: Sus scrofa
Source: Gene Ontology annotations
Aspect: biological process
Evidence codes: IEA electronic annotation; ISS sequence or structural similarity

Genes annotated directly (2):
- NPC1 (NPC intracellular cholesterol transporter 1): involved in, IEA; ISS
- TMEM41B (transmembrane protein 41B): involved in, IEA

Further genes annotated to more specific terms (34):
- OSBPL1A (oxysterol binding protein like 1A)
- OSBP (oxysterol binding protein)
- ABCD3 (ATP binding cassette subfamily D member 3)
- LDLR (low density lipoprotein receptor)
- CERT1 (ceramide transporter 1)
- CPT1B (carnitine palmitoyltransferase 1B)
- ARV1 (ARV1 homolog, fatty acid homeostasis modulator)
- VPS54 (VPS54 subunit of GARP complex)
- GRAMD1B (GRAM domain containing 1B)
- RAB11A (RAB11A, member RAS oncogene family)
- RILP (Rab interacting lysosomal protein)
- GRAMD1C (GRAM domain containing 1C)
- SLC25A20 (solute carrier family 25 member 20)
- STAR (steroidogenic acute regulatory protein)
- SGPP1 (sphingosine-1-phosphate phosphatase 1)
- TSPO2 (translocator protein 2)
- LDLRAP1 (low density lipoprotein receptor adaptor protein 1)
- ABCD1 (ATP binding cassette subfamily D member 1)
- SERAC1 (serine active site containing 1)
- VPS53 (VPS53 subunit of GARP complex)
- VPS51 (VPS51 subunit of GARP complex)
- DCTN1 (dynactin subunit 1)
- CPT2 (carnitine palmitoyltransferase 2)
- PLEKHA8 (pleckstrin homology domain containing A8)
- ABCG1 (ATP binding cassette subfamily G member 1)
- ABCD4 (ATP binding cassette subfamily D member 4)
- PIP4K2A (phosphatidylinositol-5-phosphate 4-kinase type 2 alpha)
- NPC2 (NPC intracellular cholesterol transporter 2)
- ABCA1 (ATP binding cassette subfamily A member 1)
- STARD4 (StAR related lipid transfer domain containing 4)
- TPCN2 (two pore segment channel 2)
- VPS4A (vacuolar protein sorting 4 homolog A)
- RELCH (RAB11 binding and LisH domain, coiled-coil and HEAT repeat containing)
- ABCD2 (ATP binding cassette subfamily D member 2)

GO term: intracellular lipid transport
The directed movement of lipids within cells.
Identifier: GO:0032365
Parent terms: is a lipid transport; is a intracellular transport
Child terms with annotated genes: carnitine shuttle (3); long-chain fatty acid import into peroxisome (4); intracellular sterol transport (25); ER to Golgi ceramide transport (3)
